# miR-302c-3p.2/520-3p (seed AGUGCUU)

Organism: Homo sapiens
Source: TargetScanHuman 8.0
Method: default predictions from seed matches in 3' UTRs; a lower score predicts stronger repression

Members: hsa-miR-302c-3p.2 AAGUGCUUCCAUGUUUCAGUGG; hsa-miR-520f-3p AAGUGCUUCCUUUUAGAGGGUU

Cumulative weighted context++ score -0.4 or lower (104):
DAPP1 KCNJ6 ARID4B ESR1 AEBP2 ZBTB26 KCNB1 SAR1B PBX3 CDCA7 IKZF2 CAMK2N1 RASSF2 IL6ST MYCBP ZNF367 INSIG2 SYT14 GALNT3 ZBTB47 IRF9 UBE2E2 CD83 ADAMTSL3 CROT
IGDCC3 VAMP3 MAP3K2 SAMD12 SPRED1 NFYA ZKSCAN1 LARP1B MCL1 DERL2 UBL3 AKT3 MTF1 ONECUT1 CFL2 LDOC1 TMEM74 ZNF2 GAS2 MARCHF5 STX11 JAK1 ZNF654 FGF16 NAPEPLD
TMEM154 DDHD1 LINC01620 LAMP5 PDCD1LG2 EFEMP1 RAP1A NOVA1 IRF2 PLPP3 PDIK1L SOCS3 WNT5A TRERF1 TSEN34 WDR26 LEFTY1 KLF4 KIF23 VXN TUBG1 MEF2C SSX2IP JPT1 NHLRC2
C2orf69 RARB KCNJ2 LRMDA TNFAIP1 CXXC5 PRC1 LCOR ASCC1 RALGPS2 LMO3 PICALM PAK5 OLFM3 MUC7 CYP26B1 CACNG3 LAMA3 NXT2 TMPRSS11F RAB22A PKIA LIF ARHGEF3 LGI1
KDM1B KCNK10 PKN2 CHMP4C

Score from -0.4 to -0.2 (299):
AAK1, ABCC5, ACER2, ACSBG1, ADD1, AGFG2, AK1, AMER2, ANK2, ANKRD50, ANKRD52, AP3M1, APP, AQP2, ARF6, ARHGAP30, ARID4A, ARL4C, ARSJ, ASF1B, ATAD2, ATF2, ATF6B, ATP2B2, ATXN3,
AVIL, B3GAT2, BACH2, BAG2, BAZ1A, BICRAL, BMP2K, BRI3, C1orf21, CACUL1, CADM2, CAMSAP1, CAMSAP2, CCDC6, CCND1, CCND2, CDC25B, CDK19, CDKN1B, CENPF, CERS3, CLIP4, CLOCK, CNOT2, COLEC12,
COX7B, CREBRF, CRTC2, CSGALNACT2, CXCL14, CXCL8, CYB561D1, DENND5B, DHX40, DLL4, DNAJA2, DNAJC13, DNAJC27, DRGX, DST, DYNC1LI2, EDNRB, EIF4E, ELK4, EMX2, EPX, ESRRB, EXPH5, EZH1, FAAP24,
FAM13B, FAM13C, FAM222A, FAM234B, FBN1, FBXL4, FBXO30, FBXW11, FGD4, FGD5, FGF10, FIGN, FLI1, FLT1, FMC1-LUC7L2, FNBP1L, FOXN4, FRMD4B, FRRS1L, FSD1L, FYCO1, FZD10, GAB2, GDE1, GDF11,
GINM1, GJA9, GLIS3, GNS, GPR137C, GREB1, GRHL2, GUCY1A1, HOOK3, HS2ST1, HS3ST4, INHBA, INTS6, IPO7, IPPK, KLF10, KLF7, KLHL28, KMT5C, KPNA1, KREMEN1, LEFTY2, LETMD1, LHX6, LRP12,
LRP2BP, LUC7L2, LUZP2, LYPD6, LYRM2, LYSMD3, MACROH2A1, MAML2, MAP7D2, MAPK1, MBD2, MBNL1, MBNL2, MBNL3, MDGA2, MED12L, MEGF9, MFAP1, MFN2, MIER1, MIGA1, MINK1, MKNK2, MKRN1, MMP24,
MNT, MOB4, MRS2, MSANTD4, MTFR1L, MTUS1, MXI1, NCKAP1, NETO1, NHSL3, NOTUM, NPM1, NTN4, OBI1, OCRL, OPCML, ORMDL3, OSTM1, PAK3, PAN3, PDCD4, PDHX, PDK3, PGBD5, PIK3R5,
PIP4K2A, PLLP, PLXNC1, POLK, POMP, POU4F1, PPARD, PPP6C, PRDM10, PRDM4, PRDM8, PRMT6, PSEN1, PTGR3, PTPN21, PTPRT, QSER1, RAPGEFL1, RASAL2, RB1CC1, RBFOX1, RBL1, RBM24, RC3H1, RDX,
RFX7, RGL1, RGMA, RGMB, RICTOR, RNF24, RNF38, RNF6, RP4-559A3.7, RPS6KA3, RPS6KA4, RRAGD, RSBN1L, RSF1, RSRC2, RUNX2, SASS6, SCIMP, SEPTIN2, SESN3, SIK1, SIRPA, SLC16A9, SLC22A23, SLC25A51,
SLC38A2, SLCO3A1, SLITRK3, SMARCC2, SNAPIN, SNX12, SNX21, SNX9, SOCS5, SOX5, SOX9, SPOPL, SS18L1, ST3GAL5, STARD4, STRIP2, STXBP1, SYNJ2BP, SYTL4, TAB3, TBC1D20, TET1, TET3, TFAP4, TGFBR2,
THRB, TIPARP, TM4SF1, TMEM260, TOM1L2, TOX, TP73, TRAPPC14, TSHZ3, UBE2B, UBE2N, UBN2, UBXN1, UNK, UNKL, USP24, USP46, VANGL2, VASH2, VGLL3, VLDLR, VSX1, WASL, WDR37, WFS1,
WNT9B, YOD1, YTHDF3, ZBED8, ZBTB11, ZBTB20, ZBTB41, ZBTB43, ZBTB7A, ZDHHC20, ZDHHC3, ZDHHC8, ZFPM2, ZIC5, ZMYM2, ZMYND11, ZNF292, ZNF385A, ZNF462, ZNF473, ZNF597, ZNF800, ZNF804A, ZZZ3

Score weaker than -0.2, or not scored (299):
SYNC, WDFY2, AGPS, SNX17, CHMP3, NR2C1, MECP2, SNX8, CRLS1, SLC17A7, SELENOI, ACTN4, ADAMTS18, PEX5L, IFFO1, TNRC6C, CDK14, TET2, NCOA3, PCGF5, FRK, ANKRD12, AHSA2P, ATXN1, METAP1,
SP9, KIF3B, SLC6A9, NFE2L1, CCSER2, CASTOR2, ASF1A, TRPS1, KDELR2, MTMR12, ROCK2, NECTIN1, SLC9A2, TLN1, ABR, COL5A3, TRIM44, IGF2BP1, SYAP1, CLCN6, DDX17, ZNF148, MYO18A, ASH1L, POMGNT1,
CREB5, ITPR3, TMEM263, ARHGAP26, RPRD2, HCN4, ZNF618, TOGARAM1, XYLT1, PCDH7, LGR4, KIAA0513, UBR3, ARMC8, MYO1D, UBE2Q2, PSMB5, FRMD4A, RNF144A, ADCYAP1, FAXC, TNS1, GHITM, ARID1B, PCDH10,
RBPJ, RAB43, STOX2, EIF2S1, MFN1, EIF4G3, JADE2, RXRA, KMT2E, MARK1, HNRNPA2B1, ERBB4, FAM177A1, FAM110B, DCP1A, CREB3L2, TTF2, ACVR1C, USP12, NOL7, EIF5B, DNAJC30, PURB, COX20, DSTYK,
VPS13B, MED13, RABEP1, RNF103-CHMP3, NSUN3, SMURF2, GINS2, SYNRG, IER3IP1, TNRC6B, FBXO48, CPD, ATXN7, CLSPN, GMEB1, TAOK1, SPRY4, SLC24A3, ATP2B4, TGFBRAP1, STK16, DCUN1D5, SOX11, SP1, CBL,
TBL1XR1, ITGA9, NDNF, ARHGEF7, ZFP36L2, IL1RAPL1, DLD, ATP7A, NANOS1, CD226, PPP3CA, GATAD2B, MTMR3, STK17B, NKRF, C19orf48P, HCN1, CDH2, PHC3, PRDM16, TNRC6A, CC2D1A, NR2C2, ARHGEF9, SOWAHC,
ZBTB10, MEX3A, PTPMT1, TENT5C, KCNRG, RIMKLA, ABCA1, PWWP3B, A1CF, TMEM87A, AGO3, SERTAD4, CDC25A, SOX6, ZNF436, APTX, KMT2A, CUX2, EPAS1, RAB10, PTBP2, ANO6, TBCEL, RBMS2, USP42,
GGCX, SLC9A7, GPR37, ARHGEF17, PLCB1, LRP8, NHLRC3, LMO7, TEX261, MPLKIP, NEK9, FNDC3A, EIF2S3, APBB2, ITFG1, HIVEP3, CEP72, WIPF2, USP53, DLG3, ZFYVE26, SLC39A11, IL2RA, GLUL, ISM2,
HECW2, TRIM71, KCTD16, ZFP91, DGKB, PPARGC1B, RUBCN, ROCK1, IQSEC2, IFIT1, CDH4, ZNFX1, EBF2, CLIC4, TAF1, KLHL18, ELOVL6, KIRREL1, PTPRD, GALNT7, SRSF12, DDX3X, CMTM4, HIF1AN, BNC2,
NIP7, LMBR1L, LRRC40, PCBD1, CNKSR3, FAM117B, NFRKB, EPC1, MRTFB, EXT1, ASAP2, NPTX1, MYRF, FAM222B, RBFOX2, SHF, CTD-2054N24.2, ARF1, ARHGAP31, AC002451.1, SMARCE1, JAZF1, GXYLT1, RAB11A, SNTB2,
KIF26B, ZFHX3, PHKA1, SMC1A, ATP8A1, UBASH3B, RPS6KA6, TNRC18, ZBTB44, SPRY3, PLXNA1, TMEM242, FAT3, SLC33A1, CELF2, PDE3A, ACBD5, KLHL15, NFIA, HSPE1-MOB4, TARDBP, ALG9, UPF3A, SMTNL2, ZNF207,
RXRB, BMPR2, MAGI1, TMTC3, OSBPL8, ACOT13, UBXN10, ODF2L, KMT5B, QNG1, ZRANB1, BRWD1, FMNL3, UHMK1, PTPN4, ZFP3, ZFR, HCFC2, RP11-10A14.4, ISY1-RAB43, AZIN1, NSD1, MICALL1, ST13
